Gene set: valves
Species: Homo sapiens
Database: Harmonizome dataset GeneRIF Biological Term Annotations
Set type: biological term
Association: gene-biological term associations from literature-supported statements describing functions of genes
Measurement: association by literature curation

Genes (59):
- AOC3 (amine oxidase copper containing 3)
- APOA1 (apolipoprotein A1)
- APOB (apolipoprotein B)
- BGN (biglycan)
- BMPR2 (bone morphogenetic protein receptor type 2)
- BSG (basigin (Ok blood group))
- C3 (complement C3)
- C3AR1 (complement C3a receptor 1)
- C5 (complement C5)
- CCL26 (C-C motif chemokine ligand 26)
- CD36 (CD36 molecule (CD36 blood group))
- CDKN1A (cyclin dependent kinase inhibitor 1A)
- CRP (C-reactive protein)
- CXCL9 (C-X-C motif chemokine ligand 9)
- CYP2C9 (cytochrome P450 family 2 subfamily C member 9)
- CYP4F2 (cytochrome P450 family 4 subfamily F member 2)
- DCN (decorin)
- EDNRA (endothelin receptor type A)
- EDNRB (endothelin receptor type B)
- ENPP1 (ectonucleotide pyrophosphatase/phosphodiesterase 1)
- F13A1 (coagulation factor XIII A chain)
- FOXC2 (forkhead box C2)
- GATA5 (GATA binding protein 5)
- GGT1 (gamma-glutamyltransferase 1)
- IL1RN (interleukin 1 receptor antagonist)
- IL33 (interleukin 33)
- IL6 (interleukin 6)
- LRP5 (LDL receptor related protein 5)
- MAOA (monoamine oxidase A)
- MAPK1 (mitogen-activated protein kinase 1)
- MAPK3 (mitogen-activated protein kinase 3)
- MMP14 (matrix metallopeptidase 14)
- MMP2 (matrix metallopeptidase 2)
- MMP9 (matrix metallopeptidase 9)
- NFATC1 (nuclear factor of activated T cells 1)
- NFKB1 (nuclear factor kappa B subunit 1)
- NOS3 (nitric oxide synthase 3)
- NOTCH1 (notch receptor 1)
- OLR1 (oxidized low density lipoprotein receptor 1)
- PLA2G2A (phospholipase A2 group IIA)
- PLTP (phospholipid transfer protein)
- RB1 (RB transcriptional corepressor 1)
- SCAF1 (SR-related CTD associated factor 1)
- SERPINA1 (serpin family A member 1)
- SFN (stratifin)
- SIRT1 (sirtuin 1)
- TGFB1 (transforming growth factor beta 1)
- TGFB2 (transforming growth factor beta 2)
- THBD (thrombomodulin)
- TIMP2 (TIMP metallopeptidase inhibitor 2)
- TLR2 (toll like receptor 2)
- TLR4 (toll like receptor 4)
- TNF (tumor necrosis factor)
- TNFAIP6 (TNF alpha induced protein 6)
- TNFSF10 (TNF superfamily member 10)
- TNXB (tenascin XB)
- VCAN (versican)
- VEGFA (vascular endothelial growth factor A)
- VKORC1 (vitamin K epoxide reductase complex subunit 1)
